Phenotype: chemical compound accumulation: increased (6-phospho-D-gluconate)
Species: Saccharomyces cerevisiae S288C
Database: Saccharomyces Genome Database phenotype annotations
Parent terms: is a chemical compound accumulation: increased

Genes whose perturbation gives this phenotype (1):
- ERG6 (sterol 24-C-methyltransferase): null, classical genetics, catechol (1.6mg/ml), 34.78-fold increase in the levels of 6-phospho-gluconate in the null mutant treated with catechol co PMID:38450166
